Brugada Syndrome (disorder)
Homo sapiens, Enrichr library DisGeNET

Set type: genes associated with a disease
Resource: https://www.disgenet.org

Genes (54):
- RANGRF (RAN guanine nucleotide release factor)
- SRSF5 (serine and arginine rich splicing factor 5)
- DSP (desmoplakin)
- CALM3 (calmodulin 3)
- KCNA3 (potassium voltage-gated channel subfamily A member 3)
- LRRC10 (leucine rich repeat containing 10)
- SEMA3A (semaphorin 3A)
- HEY2 (hes related family bHLH transcription factor with YRPW motif 2)
- CAV3 (caveolin 3)
- KCNT1 (potassium sodium-activated channel subfamily T member 1)
- HGS (hepatocyte growth factor-regulated tyrosine kinase substrate)
- HARS1 (histidyl-tRNA synthetase 1)
- KCND2 (potassium voltage-gated channel subfamily D member 2)
- IDS (iduronate 2-sulfatase)
- ABCC9 (ATP binding cassette subfamily C member 9)
- KCNE5 (potassium voltage-gated channel subfamily E regulatory subunit 5)
- GPD1L (glycerol-3-phosphate dehydrogenase 1 like)
- DSG2 (desmoglein 2)
- TBX5 (T-box transcription factor 5)
- AKAP9 (A-kinase anchoring protein 9)
- CACNB2 (calcium voltage-gated channel auxiliary subunit beta 2)
- SCN1B (sodium voltage-gated channel beta subunit 1)
- TRPM4 (transient receptor potential cation channel subfamily M member 4)
- KCNK1 (potassium two pore domain channel subfamily K member 1)
- KCNE3 (potassium voltage-gated channel subfamily E regulatory subunit 3)
- ATN1 (atrophin 1)
- DLG1 (discs large MAGUK scaffold protein 1)
- SCN4A (sodium voltage-gated channel alpha subunit 4)
- BHLHE40 (basic helix-loop-helix family member e40)
- PKP2 (plakophilin 2)
- KCNH2 (potassium voltage-gated channel subfamily H member 2)
- SCN5A (sodium voltage-gated channel alpha subunit 5)
- SCN2B (sodium voltage-gated channel beta subunit 2)
- FGF14 (fibroblast growth factor 14)
- SLMAP (sarcolemma associated protein)
- SCN4B (sodium voltage-gated channel beta subunit 4)
- SCN3B (sodium voltage-gated channel beta subunit 3)
- KCND3 (potassium voltage-gated channel subfamily D member 3)
- ANK2 (ankyrin 2)
- FGF12 (fibroblast growth factor 12)
- KCNJ8 (potassium inwardly rectifying channel subfamily J member 8)
- KCNIP2 (potassium voltage-gated channel interacting protein 2)
- CALM2 (calmodulin 2)
- VCL (vinculin)
- FGF11 (fibroblast growth factor 11)
- CACNA2D1 (calcium voltage-gated channel auxiliary subunit alpha2delta 1)
- MYH7 (myosin heavy chain 7)
- CACNA1C (calcium voltage-gated channel subunit alpha1 C)
- DELEC1
- SCN10A (sodium voltage-gated channel alpha subunit 10)
- EPHA3 (EPH receptor A3)
- NOS1AP (nitric oxide synthase 1 adaptor protein)
- CALM1 (calmodulin 1)
- HCN4 (hyperpolarization activated cyclic nucleotide gated potassium channel 4)
